Organism: Drosophila melanogaster
Source: Gene Ontology annotations
Aspect: molecular function
Evidence codes: IDA direct assay; ISS sequence or structural similarity

Genes annotated directly (6):
- Idgf1: enables, IDA PMID:9847235
- Idgf2: enables, IDA PMID:9847235
- Idgf3: enables, IDA PMID:9847235
- Idgf4: enables, IDA PMID:9847235
- Idgf5: enables, IDA PMID:9847235
- Idgf6: enables, ISS

GO term: imaginal disc growth factor receptor binding
Binding to an imaginal disc growth factor receptor.
Identifier: GO:0008084
Parent terms: is a growth factor receptor binding
